StemCell_Lam05_32genes
Homo sapiens, GeneSigDB

Table 1. Gene list of detectable and well-characterized death receptors and domains

Tissue: Stem Cell
Study organism: Human
Platform: affy_U133A
Source paper: PMID 15963930, Table11

Genes (29):
ANK2 BCL10 BCL2L13 BIRC5 BNIP1 BNIP3 BNIP3L CASP1 CASP4 CASP7 CASP8 CASP8AP2 CFLAR CRADD DFFA DPF2 FADD GADD45A MOAP1 NFKB2 PDCD4 PDCD6 PERP RIPK2 TANK
TNFRSF21 TNFRSF6B TNFSF9 TRADD
